Organism: Homo sapiens
Source: Enrichr library Virus-Host PPI P-HIPSTer 2020
Set type: human proteins that interact, or are predicted to interact, with a virus or viral protein
Resource: http://phipster.org/

Genes (20):
- APP (amyloid beta precursor protein)
- ATM (ATM serine/threonine kinase)
- BAG3 (BAG cochaperone 3)
- CD8A (CD8 subunit alpha)
- CDK2 (cyclin dependent kinase 2)
- CSNK2A1 (casein kinase 2 alpha 1)
- DIAPH1 (diaphanous related formin 1)
- ELAVL1 (ELAV like RNA binding protein 1)
- FN1 (fibronectin 1)
- GRB2 (growth factor receptor bound protein 2)
- ICAM1 (intercellular adhesion molecule 1)
- MEX3C (mex-3 RNA binding family member C)
- NPM1 (nucleophosmin 1)
- PFAS (phosphoribosylformylglycinamidine synthase)
- SRC (SRC proto-oncogene, non-receptor tyrosine kinase)
- SRPK2 (SRSF protein kinase 2)
- STAT1 (signal transducer and activator of transcription 1)
- STAT3 (signal transducer and activator of transcription 3)
- SUMO2 (small ubiquitin like modifier 2)
- VCAM1 (vascular cell adhesion molecule 1)

Gene set: Rhinovirus C capsid protein VP1
